Relations of Homo sapiens PDZK1IP1 in curated interaction databases, through Pathway Commons

PDZK1IP1 interacts with AGR3 (IntAct/BioGRID) [PMID 32296183]; AIG1 (IntAct/BioGRID) [PMID 32296183]; APOA2 (IntAct/BioGRID) [PMID 32296183]; APOD (IntAct/BioGRID) [PMID 32296183]; APP (IntAct) [PMID 32814053]; AQP2 (IntAct/BioGRID) [PMID 32296183]; AQP6 (IntAct/BioGRID) [PMID 32296183]; ARL13B (IntAct/BioGRID) [PMID 32296183]; ASGR1 (IntAct/BioGRID) [PMID 32296183]; ATXN1 (IntAct) [PMID 32814053]; C14orf180 (IntAct/BioGRID) [PMID 32296183]; C2CD2L (IntAct/BioGRID) [PMID 32296183]; CD81 (IntAct/BioGRID) [PMID 32296183]; CES1 (IntAct/BioGRID) [PMID 32296183]; CLDN19 (IntAct/BioGRID) [PMID 32296183]; COPS6 (IntAct/BioGRID/HPRD) [PMID 16169070]; CYB5B (IntAct/BioGRID) [PMID 32296183]; CYBC1 (IntAct/BioGRID) [PMID 32296183]; DNM2 (IntAct) [PMID 32814053]; EMC6 (IntAct/BioGRID) [PMID 32296183]; ERG28 (IntAct/BioGRID) [PMID 32296183]; FAM3C (IntAct/BioGRID) [PMID 32296183]; FCER1G (BioGRID) [PMID 32296183]; GALNT15 (IntAct/BioGRID) [PMID 32296183]; GAST (IntAct/BioGRID) [PMID 32296183].
PDZK1IP1 interacts with GIMAP5 (IntAct/BioGRID) [PMID 32296183]; GRM2 (IntAct/BioGRID) [PMID 32296183]; GYPA (IntAct/BioGRID) [PMID 32296183]; HMOX1 (IntAct/BioGRID) [PMID 32296183]; HTT (IntAct) [PMID 32814053]; ICMT (IntAct/BioGRID) [PMID 32296183]; IGFBP5 (IntAct/BioGRID) [PMID 32296183]; JAGN1 (IntAct/BioGRID) [PMID 32296183]; LEPROTL1 (IntAct/BioGRID) [PMID 32296183]; LHFPL5 (IntAct/BioGRID) [PMID 32296183]; MEP1B (IntAct) [PMID 27180358]; MIP (IntAct/BioGRID) [PMID 32296183]; MYADM (IntAct/BioGRID) [PMID 32296183]; MYADML2 (IntAct/BioGRID) [PMID 32296183]; NSG1 (IntAct/BioGRID) [PMID 32296183]; NUMB (BioGRID) [PMID 32296183]; OPTN (IntAct) [PMID 32814053]; PDZK1 (BioGRID/HPRD) [PMID 9461128, 12754212, 12837682, 14531806]; PEX16 (IntAct/BioGRID) [PMID 32296183]; PGAP2 (IntAct/BioGRID) [PMID 32296183]; PINK1 (IntAct) [PMID 32814053]; PLP2 (IntAct/BioGRID) [PMID 32296183]; PLPP4 (IntAct/BioGRID) [PMID 32296183]; PLPP6 (IntAct/BioGRID) [PMID 32296183]; PMP22 (IntAct/BioGRID) [PMID 32296183].
PDZK1IP1 interacts with PRKN (IntAct) [PMID 32814053]; PSEN1 (IntAct) [PMID 32814053]; PSEN2 (IntAct) [PMID 32814053]; RPRM (IntAct/BioGRID) [PMID 32296183]; RTP2 (IntAct/BioGRID) [PMID 32296183]; SDCBP (IntAct/BioGRID) [PMID 32296183]; SFTPC (IntAct/BioGRID) [PMID 32296183]; SFXN2 (IntAct/BioGRID) [PMID 32296183]; SLC22A1 (BioGRID) [PMID 31318583]; SLC22A2 (BioGRID) [PMID 31318583]; SLC35B1 (IntAct/BioGRID) [PMID 32296183]; SLC35B4 (IntAct/BioGRID) [PMID 32296183]; SNCA (IntAct) [PMID 32814053]; SOD1 (IntAct) [PMID 32814053]; STRIT1 (IntAct) [PMID 32296183]; STX12 (IntAct/BioGRID) [PMID 32296183]; THBD (IntAct/BioGRID) [PMID 32296183]; TMEM101 (IntAct/BioGRID) [PMID 32296183]; TMEM107 (IntAct/BioGRID) [PMID 32296183]; TMEM109 (IntAct/BioGRID) [PMID 32296183]; TMEM11 (IntAct/BioGRID) [PMID 32296183]; TMEM140 (IntAct/BioGRID) [PMID 32296183]; TMEM14A (IntAct/BioGRID) [PMID 32296183]; TMEM14B (IntAct/BioGRID) [PMID 32296183]; TMEM14C (IntAct/BioGRID) [PMID 32296183].
PDZK1IP1 interacts with TMEM203 (IntAct/BioGRID) [PMID 32296183]; TMEM39B (IntAct/BioGRID) [PMID 32296183]; TMEM65 (IntAct/BioGRID) [PMID 32296183]; TMEM86A (IntAct/BioGRID) [PMID 32296183]; TMEM97 (IntAct/BioGRID) [PMID 32296183]; TNFRSF10C (IntAct/BioGRID) [PMID 32296183]; TNIP2 (BioGRID) [PMID 27609421]; TOR1A (IntAct) [PMID 32814053]; TRARG1 (BioGRID) [PMID 32296183]; TRIM54 (BioGRID) [PMID 31391242]; TSPO2 (IntAct/BioGRID) [PMID 32296183]; UCHL1 (IntAct) [PMID 32814053]; UPK1B (IntAct/BioGRID) [PMID 32296183]; UTP14A (IntAct/BioGRID/HPRD) [PMID 16169070]; VAMP3 (IntAct/BioGRID) [PMID 32296183]; YIPF6 (IntAct/BioGRID) [PMID 32296183]; ZDHHC17 (IntAct/BioGRID) [PMID 24705354].